protein adenylylhydrolase activity
Macaca mulatta, Gene Ontology annotations

Catalysis of the reaction: adenylyl-protein+ H2O = adenylate + protein; mediates the removal of an adenylyl (adenosine 5'-monophosphate; AMP group) from specific residues of target proteins.

Identifier: GO:0044603
Synonyms: protein deAMPylase activity; protein deAMPylation activity
Parent terms: is a phosphoric diester hydrolase activity; is a catalytic activity, acting on a protein
Aspect: molecular function
Evidence codes: IBA biological aspect of ancestor; IEA electronic annotation

Genes annotated directly (1):
- FICD (FIC domain protein adenylyltransferase): enables, IBA; IEA
